# TG(18:1(9Z)/20:3(5Z,8Z,11Z)/20:3n6)

Organism: Homo sapiens
Source: Harmonizome dataset HMDB Metabolites of Enzymes
Set type: metabolite
Association: protein-metabolite associations by manual literature curation
Measurement: association by literature curation

Genes (34):
PNPLA4, CETP, PNPLA3, MGLL, SLC27A1, LIPF, PLB1, CD36, CPT2, CES1, DGAT1, APOC3, LPL, APOA5, DGAT2, LIPC, APOB, APOA4, APOA1, MOGAT3, PNLIPRP1, MOGAT2, PNLIPRP2, PNLIP, LIPA,
MTTP, CPT1A, MOGAT1, CPT1B, LIPE, LIPG, CEL, P4HB, APOE

Link: http://www.hmdb.ca/metabolites/HMDB49949
